DNA synthesome complex (mouse)
Mus musculus, Enrichr library CORUM

Set type: subunits of a protein complex or assembly
Resource: http://mips.helmholtz-muenchen.de/genre/proj/corum/

Genes (13):
- Pold4 (polymerase (DNA-directed), delta 4)
- Lig1 (ligase I, DNA, ATP-dependent)
- Pold1 (polymerase (DNA directed), delta 1, catalytic subunit)
- Top2b (topoisomerase (DNA) II beta)
- Pola1 (polymerase (DNA directed), alpha 1)
- Pola2 (polymerase (DNA directed), alpha 2)
- Prim2 (DNA primase, p58 subunit)
- Top1 (topoisomerase (DNA) I)
- Top2a (topoisomerase (DNA) II alpha)
- LOC100046823
- Pold2 (polymerase (DNA directed), delta 2, regulatory subunit)
- Prim1 (DNA primase, p49 subunit)
- Pold3 (polymerase (DNA-directed), delta 3, accessory subunit)
